Organism: Mus musculus
Source: CellMarker 2.0
Tissue: Lung
Condition: Lung Adenocarcinoma

Marker genes (1):
- Ly6a (lymphocyte antigen 6 family member A): experiment (PMID 32891189)

Cell type: Progenitor cell, Lung, Lung Adenocarcinoma
Cell Ontology: CL:0011026
Papers: Organoids Model Transcriptional Hallmarks of Oncogenic KRAS Activation in Lung Epithelial Progenitor Cells. Cell stem cell 2020 (PMID 32891189)
